transmembrane receptor protein tyrosine phosphatase signaling pathway (GO:0007185)
Homo sapiens, miEAA, GO Annotations indirect mature

microRNAs (202):
hsa-miR-6803-3p, hsa-let-7a-2-3p, hsa-miR-4796-5p, hsa-miR-142-3p, hsa-miR-3714, hsa-miR-8076, hsa-miR-4486, hsa-miR-101-3p, hsa-miR-486-3p, hsa-miR-3163, hsa-miR-3942-3p, hsa-miR-4684-5p, hsa-miR-6870-3p, hsa-miR-4469, hsa-miR-1260b, hsa-miR-141-3p, hsa-miR-31-3p, hsa-miR-3190-3p, hsa-miR-25-5p, hsa-miR-4677-3p, hsa-miR-4524a-5p, hsa-miR-106a-5p, hsa-miR-2467-3p, hsa-miR-7851-3p, hsa-miR-17-5p,
hsa-miR-4665-5p, hsa-miR-200a-3p, hsa-miR-1910-3p, hsa-miR-6768-3p, hsa-miR-3924, hsa-miR-615-3p, hsa-miR-92b-3p, hsa-miR-30b-5p, hsa-miR-6071, hsa-miR-5589-3p, hsa-miR-575, hsa-miR-302f, hsa-miR-6736-3p, hsa-miR-519b-3p, hsa-let-7c-3p, hsa-miR-4257, hsa-miR-424-5p, hsa-miR-30d-5p, hsa-let-7g-3p, hsa-miR-298, hsa-miR-196a-5p, hsa-miR-93-3p, hsa-miR-20a-5p, hsa-let-7a-5p, hsa-miR-135a-5p,
hsa-miR-4311, hsa-miR-374b-3p, hsa-miR-5189-3p, hsa-miR-646, hsa-miR-6842-5p, hsa-miR-20b-5p, hsa-miR-4651, hsa-miR-4691-3p, hsa-miR-4730, hsa-miR-583, hsa-miR-32-5p, hsa-miR-6511a-5p, hsa-miR-6838-5p, hsa-miR-96-5p, hsa-miR-19b-3p, hsa-miR-4780, hsa-miR-526b-3p, hsa-miR-5011-5p, hsa-miR-3175, hsa-miR-561-3p, hsa-miR-939-3p, hsa-miR-4484, hsa-miR-335-5p, hsa-miR-186-5p, hsa-miR-221-3p,
hsa-miR-4275, hsa-miR-15b-3p, hsa-miR-302a-5p, hsa-miR-93-5p, hsa-miR-15b-5p, hsa-miR-4787-5p, hsa-miR-2115-5p, hsa-miR-30c-5p, hsa-miR-218-2-3p, hsa-miR-4537, hsa-miR-6835-3p, hsa-miR-195-5p, hsa-miR-622, hsa-miR-30e-5p, hsa-miR-6885-5p, hsa-miR-6752-5p, hsa-miR-1296-3p, hsa-miR-5583-3p, hsa-miR-455-3p, hsa-miR-619-3p, hsa-miR-519d-3p, hsa-miR-9-3p, hsa-miR-30a-5p, hsa-miR-4795-5p, hsa-miR-6858-3p,
hsa-miR-122b-5p, hsa-miR-218-1-3p, hsa-miR-7110-5p, hsa-miR-206, hsa-miR-4504, hsa-miR-190a-3p, hsa-miR-155-5p, hsa-miR-658, hsa-miR-24-3p, hsa-miR-4791, hsa-miR-6878-5p, hsa-miR-3654, hsa-miR-4472, hsa-miR-585-3p, hsa-miR-4447, hsa-miR-1268b, hsa-miR-5579-3p, hsa-miR-3646, hsa-miR-6744-5p, hsa-miR-6870-5p, hsa-miR-4525, hsa-miR-3157-5p, hsa-miR-4530, hsa-miR-4653-3p, hsa-miR-4524b-5p,
hsa-miR-16-5p, hsa-miR-542-3p, hsa-miR-15a-5p, hsa-miR-4661-5p, hsa-miR-5680, hsa-miR-106b-5p, hsa-miR-1243, hsa-miR-10a-3p, hsa-miR-21-5p, hsa-miR-493-5p, hsa-miR-4255, hsa-miR-4662a-5p, hsa-miR-328-5p, hsa-miR-6884-3p, hsa-miR-1229-3p, hsa-miR-4422, hsa-miR-608, hsa-miR-340-3p, hsa-miR-3201, hsa-miR-429, hsa-miR-7-5p, hsa-miR-1-3p, hsa-miR-6827-3p, hsa-miR-1285-5p, hsa-miR-1246,
hsa-miR-7106-3p, hsa-miR-501-3p, hsa-miR-4723-5p, hsa-miR-448, hsa-miR-4655-3p, hsa-miR-5698, hsa-miR-1914-5p, hsa-miR-4679, hsa-miR-744-5p, hsa-miR-376c-3p, hsa-miR-548e-5p, hsa-miR-1303, hsa-miR-19a-3p, hsa-miR-1276, hsa-miR-3662, hsa-miR-6828-3p, hsa-miR-519c-3p, hsa-miR-200b-3p, hsa-miR-497-5p, hsa-miR-377-5p, hsa-miR-340-5p, hsa-miR-6507-5p, hsa-miR-548b-3p, hsa-miR-4676-5p, hsa-miR-7158-3p,
hsa-miR-219b-3p, hsa-miR-6086, hsa-miR-6499-3p, hsa-miR-891b, hsa-miR-5010-5p, hsa-miR-6771-3p, hsa-miR-1275, hsa-miR-1268a, hsa-miR-200c-3p, hsa-miR-483-3p, hsa-miR-4796-3p, hsa-miR-548an, hsa-miR-4660, hsa-miR-503-5p, hsa-miR-502-3p, hsa-miR-6757-3p, hsa-miR-92a-3p, hsa-miR-6516-5p, hsa-miR-106a-3p, hsa-miR-625-5p, hsa-miR-7111-5p, hsa-miR-5187-3p, hsa-miR-574-5p, hsa-miR-519a-3p, hsa-miR-425-3p,
hsa-miR-590-5p, hsa-miR-203b-3p
